Transcription factor: Sox17 (SRY (sex determining region Y)-box 17) (part 1 of 2)
Species: Mus musculus
Database: UniBind robust binding sites
Method: ChIP-seq peaks with a well-placed motif match, within 1000 bases of a transcription start site; from most of the collection's experiments

Genes with a site, most supported first (4977):
ENSMUSG00000088000, Map4k4, Ccdc150, Rbbp5, 6030442K20Rik, Cenpl, Dars2, Vangl2, Cox20, ENSMUSG00000086350, H3f3a, H3f3aos, A730013G03Rik, Rtn4, Llgl1, Smg8, Gm11766, Max, Plekhh1, Tc2n, E2f3, ENSMUSG00000114656, Rpl15, Nkiras1, Zfhx2,
Arid2, Csrnp2, Ranbp1, Trmt2a, Ap2m1, Ifnar1, Mrps10, Rab5a, Vit, Kcnn2, ENSMUSG00000118074, Fbxo15, Brms1, Cfl1, Tmem132a, Tjp2, Pdss1, ENSMUSG00000069136, Abl1, Atp5mc3, Gm10801, Knl1, Src, Dnajb4, Fubp1,
Pnrc1, Zfp292, Slc35e2, Zfp113, Tnrc18, Rny1, Mkrn2, Cdca3, Usp5, Trim28, Psmd8, Clpb, Fbxl19, Zfp668, Zfp646, Gipc1, Adgrg5, Tsnaxip1, Ranbp10, Itgb1, Gm16096, Dpagt1, Syncrip, Slco5a1, Sema4c,
Gm5700, Kctd18, Clk1, Abi2, ENSMUSG00000094655, ENSMUSG00000093956, ENSMUSG00000093843, Ptma, Cep170, Sdccag8, Eprs1, ENSMUSG00000097261, Cited2, Ptprk, Gtf3c6, ENSMUSG00000065870, Snord3a, Asf1a, Mcm9, Fam13c, Snrpd3, Gucd1, Mex3d, 1810014B01Rik, ENSMUSG00000111349,
Gm18391, Gm48427, Gm33782, Krr1, Upp1, Sptbn1, Rack1, Gm25296, Hnrnph1, Hnrnpab, ENSMUSG00000098349, Cyb5d1, Naa38, Eif4a1, Slc16a13, Crk, ENSMUSG00000095969, ENSMUSG00000099291, ENSMUSG00000104856, ENSMUSG00000065944, Polg2, Cpsf4l, Mrpl12, ENSMUSG00000097627, 1700030C10Rik,
Etv1, Rbm25, Ylpm1, Tbce, H4c11, H2bc12, H2ac12, H4c8, Gm11335, H2bc8, H2ac8, Edn1, Gm33489, Nup153, Ubqln1, Zfp58, Mrps30, ENSMUSG00000097411, Cadps, Chchd1, ENSMUSG00000097577, Gm32307, Selenok, Sh2d4b, Mapk1ip1l,
ENSMUSG00000114977, ENSMUSG00000102151, Wdfy2, Mir8098, Dmtn, ENSMUSG00000115821, Lmo7, ENSMUSG00000053821, Gm48970, Mir17hg, Ywhaz, Tuba1a, Gm49450, Gm17349, ENSMUSG00000116250, Lrrc58, Sod1, Hmgn1, Stk38, ENSMUSG00000117050, Pim1, Gm26885, Daxx, BC051226, Snord52,
Ddah2, Atat1, Polr1has, Polr1h, Slc25a27, Cyp39a1, Mrpl2, Klc4, AI661453, Cimip3, Dpp9, ENSMUSG00000117361, Arhgap12, Zfp521, Epb41l4a, Ctnna1, Spry4, ENSMUSG00000118257, Ppp6r3, Rbm4b, Malat1, Smarca2, Scd1, Pprc1, Yme1l1,
Mastl, ENSMUSG00000063611, Ncs1, Ptges2, Rif1, Cacnb4, Fmnl2, Nr4a2, ENSMUSG00000084938, 4930555B11Rik, Gm13580, Cerkl, Slc12a6, Pdia3, Catsper2, Kat14, Pet117, Insm1, Gm14133, Snhg17, Srsf6, R3hdml, Znfx1, Zfas1, Gm25878,
ENSMUSG00000098430, 4921531C22Rik, Adrm1, Stmn3, Myt1, Polr3k, Tpd52, Pde7a, Mbnl1, Mme, Mir8120, Trim59, Rapgef2, Fhdc1, Rusc1, Mcl1, Cttnbp2nl, Atxn7l2, ENSMUSG00000088185, Gm43435, Mir367, Mir302d, Mir302c, Mir302a, Mir302b,
Ints12, Gstcd, Lmo4, Ddah1, Gne, Rnf38, Snapc3, Rraga, Tut4, Nrdc, Osbpl9, Ago1, Sfpq, Nhsl3, Stmn1, ENSMUSG00000092812, Gm12982, ENSMUSG00000085002, Pnrc2, Fbxo44, Shroom3, Gm17978, Spp1, Gm42793, Mtf2,
Wsb2, Eif4h, Baz1b, Ywhag, Podxl, Mkrn1, Gm10244, Tia1, Wnk1, Phc1, Clec2d, Etv6, Gm20715, Zfp606, Zfp428, Rps19, Zfp74, Zfp568, Kmt2b, Mir3569, 1700008O03Rik, Ldha, Gm44688, Tlnrd1, Rab30,
ENSMUSG00000074024, Pak1, Arl6ip1, Bub3, Pex11g, Mcf2l, Mir9768, Polb, Gm38414, ENSMUSG00000109697, Lpar2, Gatad2a, 4921524J17Rik, 1700051O22Rik, Heatr3, ENSMUSG00000055968, Mir7071, ENSMUSG00000110661, Matcap1, ENSMUSG00000110611, Zfp90, Znrf1, Banp, Gm27011, Yipf2,
Timm29, ENSMUSG00000111275, Gm48853, H2ax, ENSMUSG00000105072, 4930448E22Rik, Gm5366, Tmod2, ENSMUSG00000065037, C920006O11Rik, Rad54l2, Ndufaf3, ENSMUSG00000103103, Gm37714, ENSMUSG00000103785, Nradd, Ctnnb1, Zfp105, 1110059G10Rik, Kif15, Sulf1, Gm37162, Gm28785, ENSMUSG00000102766, Gm37905,
Myo1b, Akap19, Mob4, Gm37737, Gm4208, Klf7, Aamp, Pnkd, Psmd1, ENSMUSG00000101328, Arl4c, D2hgdh, B230216N24Rik, ENSMUSG00000097648, Clasp1, Rnu4atac, ENSMUSG00000107722, Mgat5, Cd55, ENSMUSG00000085526, Pfkfb2, Gm29427, Gm28857, Eif2d, Mir135b,
ENSMUSG00000101549, Pik3c2b, Gm8596, Mgat4f, Cyb5r1, Ppp1r12b, Aspm, Glrx2, Gm9530, Ralgps2, Brinp2, Cacybp, 4933417C20Rik, Gm22357, Gm50452, Snord78, Gm22489, Gm23212, Snord80, ENSMUSG00000105780, Gm37634, Suco, Pou2f1, Gm26665, Uck2,
ENSMUSG00000102909, Mir6347, Alyref2, ENSMUSG00000094668, Gm36937, Igsf9, Desi2, Hnrnpu, Drc8, Lin9, ENSMUSG00000103722, Enah, Dusp10, 1700056E22Rik, C130074G19Rik, Gm38245, Ints7, Dtl, ENSMUSG00000094131, A130010J15Rik, ENSMUSG00000099208, Zbtb2, Utrn, C330004P14Rik, Heca,
Mtcl3, ENSMUSG00000056316, Gm26564, Slc60a2b, ENSMUSG00000097890, Afg1l, Cd24a, ENSMUSG00000111377, Prdm1, Lin28b, Neurog3, Srgn, Gm26479, Pbld1, Ctnna3, 1110002J07Rik, Gm26576, Reep3, Arid5b, Gm20609, Rab36, Susd2, Gm867, 2610008E11Rik, Gm17134,
Midn, Dot1l, Tektip1, BC025920, Nuak1, Gm47962, Gm16271, Igf1, Rmst, Socs2, Gm47599, Ube2n, Gm47669, Gm33543, ENSMUSG00000112082, Gm34983, Syt1, Os9, ENSMUSG00000040195, Ptges3, Timeless, Cnpy2, Rps26, Cd63, Zmat5,
Gm11962, Gm11963, Pgam2, Ddx56, Gm24313, Hus1, Ikzf1, ENSMUSG00000085652, Fignl1, Meis1, ENSMUSG00000085035, Wdpcp, Mdh1, Gm8098, Rnf145, Gfpt2, Maml1, Clk4, Msantd5l, Rmnd5b, Ube2b, Gm12204, Sh3bp5l, Zfp672, Trim17,
H2ac25, H2bc26, ENSMUSG00000106175, Drg2, Tmem11, Natd1, B9d1, ENSMUSG00000060808, Ubb, ENSMUSG00000087120, Pfas, Cd68, Tnk1, Med11, Dhx33, ENSMUSG00000105756, Timm22, Ssh2, Pipox, Gm25867, 5730455P16Rik, Znhit3, Akap1, Gm11496, Mllt6,
Spmap1, Msl1, Jup, Hspb9, Retreg3, Tubg1, Vps25, Nbr1, Brca1, ENSMUSG00000064702, Gpatch8, Fzd2, Gjc1, C330019F10Rik, Cep112, Cyth1, ENSMUSG00000085501, Mfsd2b, ENSMUSG00000112723, Laptm4a, Platr19, Gm40271, Lpin1, Hbp1, Hdac9,
Snx13, Bzw2, Ankmy2, Dock4, Zfp277, ENSMUSG00000114166, G2e3, Heatr5a, Gm31447, Klhdc2, Dhrs7l, Ppm1a, Six1, Fntb, Vti1b, Zfyve1, Acyp1, Cipc, Snw1, Gm46998, ENSMUSG00000086689, Galc, Gm47439, Gm47139, Foxn3,
Atg2b, Gskip, Ankrd9, Gm40578, Klc1, Tmem179, Cep170b, ENSMUSG00000097476, Tex22, Tedc1, ENSMUSG00000102301, 2810429I04Rik, Gm35413, Zscan12, H1f5, H2ac22, ENSMUSG00000106281, ENSMUSG00000104608, ENSMUSG00000113440, ENSMUSG00000104771, H2bc4, H4c3, H4c2, ENSMUSG00000075029, 2610307P16Rik,
Serpinb6c, Gm47730, Gm47732, Tfap2a, Sirt5, Fam8a1, Gm25394, ENSMUSG00000091383, ENSMUSG00000106200, Gm32834, Gadd45g, Eif4e1b, Gm16249, B230219D22Rik, Tut7, ENSMUSG00000114354, Gm48795, Gm47585, Zfp458, Zfp748, 9430065F17Rik, ENSMUSG00000112964, Zfp825, Gm49763, Arrdc3,
Rps23, Atg10, Gm48287, Map1b, Mast4, Trappc13, Trim23, Shld3, Emb, Cdhr18, ENSMUSG00000114390, Top2b, Gm48163, Nid2, Rtraf, Arf4, ENSMUSG00000090861, Pde12, ENSMUSG00000096052, Mir7672, Hesx1, Il17rd, Tkt, Prkcd, Mustn1,
Bap1, Phf7, Hacl1, Btd, Gm49387, Gm49024, Wapl, ENSMUSG00000115007, Gm2791, Txndc16, Gpr137c, ENSMUSG00000115209, Atg14, Otx2, Ap5m1, Exoc5, Hnrnpc, Tox4, Rab2b, Sall2, Gm26328, Slc7a7, Prmt5, Haus4, Ajuba,
Pabpn1, Pspc1, Fgf9, Defb30, Fdft1, Tdh, Mtmr9, Mir124a-1, Slc39a14, Lpar6, Sucla2, Slc25a30, Tpt1, Gm4285, Tsc22d1, Uchl3, Gpr180, Mbnl2, Dock9, Zic2, 2610035F20Rik, Lifr, Dnajc21, Tars1, Gm49240,
ENSMUSG00000091194, ENSMUSG00000115355, Myo10, Dap, Mtdh, ENSMUSG00000115811, Ubr5, Gm48926, Mtss1, Phf20l1, Scrt1, Zfp251, Triobp, Cby1, Fam227a, Celsr1, Brd1, Sco2, Prickle1, ENSMUSG00000092978, Hdac7, Cacnb3, Gm49442, Map3k12, Hoxc10,
Cbx5, Hnrnpa1, Tfap4, Nudt16l1, Gm16861, Gm24667, Pla2g10, Rimbp3, Slc25a1, Dgcr8, Arvcf, Hira, Mrpl40, Yeats2, Alg3, Eef1akmt4, Eef1ece2, Igf2bp2, Lpp, ENSMUSG00000097621, Ubxn7, ENSMUSG00000086324, Filip1l, Vgll3, Cxadr,
Gm49604, D16Ertd472e, Gm32865, Smim11, 6530411M01Rik, Wtap, Thbs2, Lnpep, Ppp2r1a, Gm49761, Zscan10, Antkmt, Mettl26, ENSMUSG00000118107, Dusp1, Ergic1, Cdkn1a, Zfand3, Gm50019, Btbd9, Gm50240, Glo1, Abcg1, Notch3, Zfp81,
Rab11b, ENSMUSG00000090952, 1110038B12Rik, Gm25744, Gtf2h4, Ppp1r18, ENSMUSG00000087443, Hsp90ab1, Rrp36, ENSMUSG00000117009, Ebi3, Plin3, Ptprs, Clpp, Efna5, Arhgap28, 2410021H03Rik, Gm41609, ENSMUSG00000117446, Gm19696, Gm1976, Epc1, Osbpl1a, Gm24432, Sil1,
Gm50149, Gm50199, Pcdhb16, Diaph1, Lars1, Fem1c, Lvrn, Dtwd2, Gm16283, Rbm22, Gm37774, Zfp532, Gm50119, Tcf4, Mapk4, Rpl17, Gm23301, Snord58b, Smad7, Gm20544, Slc66a2, Mrpl11, ENSMUSG00000043488, Neat1, ENSMUSG00000098974,
ENSMUSG00000098986, Tm7sf2, Naa40, Rcor2, Zfta, Atl3, Tmem109, ENSMUSG00000090147, ENSMUSG00000087783, Gm50112, Exoc6, Fra10ac1, ENSMUSG00000118335, Pdlim1, Aldh18a1, Gm27042, Frat1, ENSMUSG00000117728, Mir6405, Oga, Gm24610, Actr1a, Sufu, Tcf7l2, Frmd4a,
Phyh, ENSMUSG00000025783, Gata3un, Arl5b, Nsun6, Mir7655, Etl4, Gm13377, Abi1, Lrrc26, Man1b1, Snora17, Snhg7os, Gm25541, Gm13421, Ralgds, ENSMUSG00000078061, Miga2, Fubp3, 6330409D20Rik, Or1j9-ps1, Zbtb6, ENSMUSG00000083722, 5330411J11Rik, Marchf7,
Dcaf17, Mettl8, Frzb, Zdhhc5, Serping1, Ssrp1, P2rx3, Fnbp4, Ambra1, Mdk, Iftap, Caprin1, ENSMUSG00000096764, AV039307, Ttbk2, Trp53bp1, ENSMUSG00000087017, Ncaph, Snrnp200, 1810024B03Rik, Ciao1, Tmem127, Morrbid, ENSMUSG00000085485, Stk35,
Spef1, Cdc25b, 5330413P13Rik, Mkks, Slx4ip, Gm56450, Gm14114, Tpx2, Ergic3, 6430550D23Rik, Top1, Mir7003, Zswim1, Gm23201, ENSMUSG00000077698, Slc9a8, Gm14261, Sall4, Rtf2, LOC118568483, Gm14393, ENSMUSG00000078872, Taf4, Dido1, Gid8,
Ppdpf, Pkia, Ythdf3, Hltf, Gm42774, Lrrc34, Lrriq4, Ndufb5, Mrpl47, ENSMUSG00000098254, Gm5148, Ankrd50, Platr4, Noct, Setd7, 5031434O11Rik, Cog6, Pfn2, Etfdh, 4930579G24Rik, Trim2, Prcc, Pmvk, Ilf2, S100a10,
Vps45, Bola1, Gm42938, ENSMUSG00000085754, Rsbn1, Gstm7, Gm43438, Gm42928, Gm42929, Dnttip2, ENSMUSG00000092701, Ostc, 4930539J05Rik, Srsf11, Tox, Rab2a, Esrp1, Runx1t1, Pip4p2, Ankrd6, Clta, Frmpd1, Xpa, Tmeff1, Inip,
Megf9, Gm11266, Cer1, Psip1, Junos, ENSMUSG00000085710, L1td1, Gm12681, Pde4b, Gm12746, Ssbp3, Ndc1, Btf3l4, Gpbp1l1, Tesk2, Kif2c, ENSMUSG00000095676, Ppcs, Zmynd12, Foxj3, Frg2f1, ENSMUSG00000084757, Map7d1, Ago3, Zfp362,
Rbbp4, Zbtb8os, Pef1, Tinagl1, Arid1a, Gm29942, Gm13061, Lin28a, Pdik1l, Zbtb40, Pla2g5, Ubr4, Arhgef19, Zbtb17, Fblim1, ENSMUSG00000085097, Gm23993, Fgl2, Abcf2, Paxip1, Gm26608, Cnpy1, Zfp512, ENSMUSG00000106950, Ppp2r2cos,
Crmp1, Otop1, Gm43020, Cd38, ENSMUSG00000072962, Rbpj, Gm43705, Gm43769, ENSMUSG00000107125, G3bp2, Enoph1, Hnrnpdl, 5430416N02Rik, ENSMUSG00000098793, Gm42690, Hsd17b11, Gm43333, Lrrc8d, Idua, A430073D23Rik, Plcxd1, Chek2, Hscb, Git2, Ankrd13a,
4930515G01Rik, Coq5, Rplp0, BC051077, Ccdc63, Gm38102, Zcchc8, Sbno1, ENSMUSG00000105271, Sumf2, Srrt, Mepce, Zkscan1, Gpc2, Stag3, Gm43720, Zfp157, Pdgfa, Mrm2, Nudt1, Actb, Rpl21, Gtf3a, Bet1, Ppp1r9a,
Gm26556, Samtor, Ptprz1, Cald1, Ssbp1, Tpk1, Lrrc61, Ccdc126, Kdm3a, Mat2a, Ino80b, Dysf, ENSMUSG00000097693, 1810044D09Rik, ENSMUSG00000108784, ENSMUSG00000045095, Lrig1, Gm44100, Foxp1, Edem1, Hnrnpf, Gm43863, Adipor2, Nanog, Mrpl51,
Ncapd2, Ndufa9, Parp11, Prmt8, Crebl2, Atf7ip, Gm44140, Rerg, Eps8, Pyroxd1, Gm26666, Amn1, Resf1, Myadm, Gm15873, Zfp128, Zbtb45, Gm45525, Gm38947, ENSMUSG00000065893, ENSMUSG00000086533, Opa3, Apoe, Bcl3, Ltbp4,
Plekhg2, Hnrnpl, Gm44702, Zfp146, Gm5113, Nphs1os, Gm44662, Gm44806, Zfp175, Zfp819, Atf5, ENSMUSG00000074141, Nup62, Pih1d1, Aldh16a1, Dkkl1, Slc6a16, ENSMUSG00000076036, Ftl1, ENSMUSG00000110350, Gm45564, Cyth2, Gm45444, Grwd1, ENSMUSG00000110020,
Tubgcp5, Gm44627, Tjp1, Tm2d3, Fam169b, ENSMUSG00000086628, Mfge8, Zfp710, Ttll13, Iqgap1, 2900076A07Rik, Mesd, Gm49493, Rsf1, Aamdc, Gdpd5, Neu3, Fam168a, Fchsd2, Usp47, Atxn2l, Bola2, Slx1b, Ppp4c, Zfp553,
Zfp764l1, Tmem80, Deaf1, Rps23rg1, Ctxn1, ENSMUSG00000109582, Gm10060, Smim19, Slc20a2, Gm45555, Gm10689, Ash2l, 2310008N11Rik, Wrn, Purg, 5430403N17Rik, B430010I23Rik, Mtus1, Clcn3, Zfp868, Mrpl34, Zfp882, Tpm4, Calr3, 1700030K09Rik,
Tmem184c, Smarca5, Gm26887, Nacc1, Rad23a, Tnpo2, Dnaja2, Cyld, Mir8110, Gm45766, Nutf2, ENSMUSG00000110586, Chtf8, Dhodh, St3gal2, A330074K22Rik, Zcchc14, Gm27030, Snai3, Rpl13, ENSMUSG00000064450, Afg3l1, Sprtn, Exoc8, Alkbh8,
Msantd4, Tmem123, Birc2, Panx1, Zfp560, ENSMUSG00000110910, Keap1, Zfp810, Gm7244, Stt3a, Gm26787, Gm48710, Gm35835, Rps25, Trappc4, Gm47231, Gm47232, Ddx6, Dixdc1, Islr2, 1600029O15Rik, Stoml1, Hcn4, B930092H01Rik, Dis3l,
Parp16, Trip4, Nedd4, Prtg, Gsta4, Cd109, Phip, Morf4l1, ENSMUSG00000100825, Rnf7, Pccb, Topbp1, Ackr4, Pcbp4, Gm28959, Mir425, ENSMUSG00000092915, Mir191, Ip6k2, Elp6, Cnot10, ENSMUSG00000098161, Mobp, Abhd5, Lars2,
Limd1, Porcn, Naa10, Pcyt1b, ENSMUSG00000031325, Tsc22d3, Foxr2, Acot9, Sms, Tceanc, Tmsb4x, Msl3, ENSMUSG00000102693, Lypla1, Gm37988, Pcmtd1, ENSMUSG00000097797, ENSMUSG00000103067, Rrs1, Mcmdc2, Snord87, Snhg6, Prex2, Gm23169, Ncoa2,
Terf1, Ube2w, Gm38342, Ly96, Gm15825, Mcm3, Gm20587, Gsta3, Lmbrd1, Gm37906, Phf3, Khdrbs2, Bag2, Zfp451, Dst, Gm38049, Gm16151, Gm16152, Lonrf2, Npas2, Rpl31, Cnot11, Slc67a2, ENSMUSG00000094497, Nck2,
Ecrg4, Uxs1, Poglut2, Bivm, Ercc5, Cavin2, Gm17767, Gm29453, Gls, Nemp2, Ormdl1, Pms1, Gm28778, Asnsd1, Gm28551, Asdurf, Pgap1, Rftn2, ENSMUSG00000097649, Mars2, Orc2, Gm15834, Gm20257, Cflar, Fzd7,
Bmpr2, Fam117b, Nbeal1, Raph1, Nrp2, Adam23, Gm28981, Mettl21a, Gm28982, Ccnyl1, 2810408I11Rik, Plekhm3, Gm28925, Gm28926, Gm37285, Kansl1l, Gm16076, Fn1, Apol7d, ENSMUSG00000094050, Xrcc5, Igfbp5, Ctdsp1, Cnot9, Usp37,
Ttll4, Cryba2, Resp18, Gm15181, Mir6352, Agfg1, ENSMUSG00000093782, Trip12, Fbxo36, Itm2c, Gm28884, Armc9, Gm37967, Eif4e2, Gigyf2, Neu2, Atg16l1, Ugt1a7c, Gm20528, Hjurp, Gm37521, ENSMUSG00000103292, Ube2f, Dusp28, Pask,
Ppp1r7, St8sia4, Ppip5k2, ENSMUSG00000096085, Serpinb12, Tfcp2l1, Gm8321, Ralb, Epb41l5, Celrr, Ddx18, Gm37772, Gm23370, ENSMUSG00000106489, Ccnt2, 2900009J06Rik, Zranb3, R3hdm1, Ubxn4, Dars1, Gm15790, ENSMUSG00000100257, ENSMUSG00000076287, Slc41a1, Lemd1,
F730311O21Rik, Gm1627, Btg2, Rabif, Arl8a, Csrp1, Inava, ENSMUSG00000097448, Nr5a2, Crb1, Kcnt2, Gm9687, Ivns1abp, ENSMUSG00000100954, Smg7, Shcbp1l, Dhx9, Rgs16, Rnasel, C230024C17Rik, Glul, A830008E24Rik, Stx6, Acbd6, Tor1aip1,
Tor1aip2, Soat1, Gm38256, 4930523C07Rik, ENSMUSG00000104111, Rabgap1l, Snord47, Gm25789, Prdx6, Fmo4, Gm37644, Mettl18, Firrm, Gm26685, Mpc2, Dcaf6, Gm37559, Creg1, ENSMUSG00000091393, Tada1, Tmco1, Lrrc52, Pbx1, Ccdc190, Hsd17b7,
3110045C21Rik, Olfml2b, ENSMUSG00000053925, Pcp4l1, Tomm40l, Ndufs2, Adamts4, B4galt3, Ufc1, Dedd, Gm37154, Tstd1, Igsf8, Tagln2, Opn3, Chml, ENSMUSG00000093132, Gm37280, 4930527J03Rik, Kif26b, Mixl1, Acbd3, Pycr2, ENSMUSG00000089429, Trp53bp2,
ENSMUSG00000073482, Mia3, Rab3gap2, Gm37491, Gm37849, Rrp15, ENSMUSG00000097784, D1Pas1, Gm37912, Gm15867, Utp25, Hsd11b1, ENSMUSG00000080655, Fbxo5, Mtrf1l, Pcmt1, Lats1, Sash1, Gm25979, Gm48666, B230208H11Rik, ENSMUSG00000098635, Ltv1, Txlnb, Gm20655,
Ccdc28a, ENSMUSG00000096977, Olig3, Map3k5, ENSMUSG00000111447, Bclaf1, ENSMUSG00000069713, Mtfr2, Ahi1, ENSMUSG00000110967, ENSMUSG00000097107, Sgk1, ENSMUSG00000044268, Tbpl1, LOC139637970, Gm40614, Enpp3, Rnf146, Gm30698, Rspo3, Gm48159, Trmt11, Hey2, Zup1, Rwdd1,
Gm48045, Calhm5, ENSMUSG00000046463, Marcks, Gm17779, Rpf2, Cdk19, Mettl24, Smpd2, Ppil6, Cd164, Pdss2, Crybg1, Gm47389, Gm5040, Dcbld1, Nus1, Smpdl3a, Ccdc138, P4ha1, Micu1, Chst3, Unc5b, Eif4ebp2, Tspan15,
Ddx21, Gm47257, Ccar1, Egr2, Gm33035, Cdk1, Gm48036, Ube2d1, Upb1, Gstt1, Mif, Slx9, Sumo3, Krtap12-24, Pwp2, Rrp1, Palm, Atp5f1d, Fam174c, Uqcr11, Tcf3, Rexo1, Btbd2, Mob3a, Izumo4,
Sppl2b, Lsm7, Gadd45b, Sgta, Eef2, Dapk3, Apba3, Mrpl54, Pip5k1c, Dohh, Sirt6, Zfp873, Gm4924, Uqcc6, Hcfc2, Gm47560, 1700028I16Rik, Gm40723, Appl2, Rfx4, Ric8b, Mterf2, Pwp1, Rtcb, Timp3,
Hsp90b1, Ttc41, ENSMUSG00000092686, ENSMUSG00000054027, Gm26357, Washc3, Gm48144, Utp20, Bltp3b, Anks1b, ENSMUSG00000110794, Nedd1, Gm32468, Cdk17, Lta4h, Amdhd1, Ccdc38, Fgd6, Vezt, Gm49628, Tmcc3, Gm48868, Nudt4, Gm47725, Btg1,
Gm34574, Cep290, Tmtc3, ENSMUSG00000093762, E2f7, Gm23698, Gm49344, Cct2, Nup107, Saxo6, Irak3, Gm18730, Rassf3, Mon2, Usp15, ENSMUSG00000099088, Gm4129, Gm47972, Slc26a10, Dctn2, Mars1, Inhbc, Nab2, Zbtb39, ENSMUSG00000112909,
Prim1, Gm52965, Rnf41, Pa2g4, Ikzf4, Gm26876, Cdk2, Pym1, Rpsa-ps2, Or9r3, ENSMUSG00000087111, Eif4enif1, Morc2a, Tug1, Rnf215, Gm11959, Uqcr10, Rhbdd3, Ccdc117, Nudcd3, A730071L15Rik, Tmed4, Ppia, ENSMUSG00000083075, 1700042O10Rik,
Cobl, 4930554G24Rik, Sec61g, Etaa1, ENSMUSG00000086468, Sertad2, Peli1, Vps54, B3gnt2, ENSMUSG00000092626, Zrsr1, Commd1, Cct4, Xpo1, Pus10, Pex13, Papolg, ENSMUSG00000084769, ENSMUSG00000055010, Bcl11a, ENSMUSG00000032985, Pnpt1, Rps27a, Clhc1, ENSMUSG00000087474,
Chac2, Bod1, Nprl3, Hba-x, Insyn2b, Ccng1, Gabrb2, Pttg1, Ccnjl, ENSMUSG00000045877, Thg1l, Sox30, Trim41, Gm16170, Mapk9, Gm26542, Phykpl, Xtbd1, Irf1, Carinh, Slc22a5, ENSMUSG00000086039, Hint1, Tnip1, Sparc,
G3bp1, ENSMUSG00000086933, 2810021J22Rik, Guk1, Arf1, Or2w25, Mprip, Flcn, ENSMUSG00000087249, Cops3, Med9, Med9os, Gm12265, Top3a, Smcr8, Map2k3, Map2k3os, Usp22, Epn2, Ulk2, Gm12273, Trpv2, Snord49b, Snord49a, 2410006H16Rik,
ENSMUSG00000085762, Zfp286, Cox10, ENSMUSG00000087497, Arhgap44, Map2k4, Tmem220, Usp43, ENSMUSG00000055134, Ndel1, Tmem107, Snord118, Gm12306, Fxr2, Zbtb4, Tmem95, Slc2a4, Bcl6b, Pelp1, Arrb2, Zfp3, Derl2, Mis12, Gm22927, Gm23226,
Med31, 4930563E22Rik, Xaf1, Ankfy1, Rpa1, Smyd4, Ywhae, Vps53, Dbil5, Gemin4, Nufip2, Phf12, Eral1, Fam222b, Supt6, Sdf2, Tmem97, Lyrm9, ENSMUSG00000084969, Suz12, Crlf3, Atad5, Rnf135, Cdk5r1, Lig3,
Gm11423, ENSMUSG00000064856, Heatr6, Ggnbp2, Bcas3os1, Rnft1, Dhx40, Ska2, Prr11, Trim37, Gm11491, ENSMUSG00000096205, ENSMUSG00000098943, ENSMUSG00000105025, Mtmr4, Mks1, Dynll2, Vezf1, Trim25, Dgke, Tmem100, Mmd, Hlf, Nme1, Nme1-nme2,
Ankrd40, Cacna1g, ENSMUSG00000089404, Kat7, Gm11520, Slc35b1, Gm29477, ENSMUSG00000084856, Zfp652, Zfp652os, Gm11534, Mir3063, Atp5mc1, Hoxb9, Hoxb6, Hoxb5, Hoxb2, Hoxb1, Cbx1, Arhgap23, Srcin1, Stard3, 1700003D09Rik, Psmd3, ENSMUSG00000085955,
Thra, Rara, Top2a, Krt35, Odad4, Cnp, Kat2a, Rab5c, Stat5b, Stat3, Coasy, Coa3, Cntd1, Psme3, Rdm1, ENSMUSG00000065767, Dhx8, Etv4, Mpp3, Tmem101, Tmub2, Fam171a2, Gm11627, Eftud2, Dnaaf19,
Kif18b, Mapt, Ddx42, Ccdc47, Icam2, Snord104, Gm22711, ENSMUSG00000105884, Pecam1, Ddx5, Nol11, Psmd12, Rgs9, Amz2, Prkar1a, Abca8b, 4732490B19Rik, Mtnap1, Vcf1, 1700001J04Rik, Kif19a, Rab37, Fdxr, Nt5c, Jpt1,
Sumo2, H3f3b, Unk, Srp68, ENSMUSG00000064588, Ubald2, Snhg16, Snord1c, Mgat5b, Septin9, Gm11729, Tnrc6c, Gm11747, Cbx2, Slc38a10, ENSMUSG00000085636, Bahcc1, Fasn, Ccdc57, Gm28192, Ogfod3, Hexd, Wdr45b, Tbcd, Sdc1,
ENSMUSG00000096940, Gm47391, Gm35208, Nbas, Lratd1, Mir6387, Kcnf1, Odc1, Hpcal1, Gm49326, ENSMUSG00000069755, 3110053B16Rik, Asap2, Adam17, Gm49586, Ywhaq, Gm4419, Klf11, Rrm2, ENSMUSG00000113616, Myt1l, Dld, Cbll1, Gm29541, Dus4l,
Cog5, Efcab10, Atxn7l1os2, Polr1f, Tspan13, Arl4a, Ifrd1, Gm7008, Mir1938, Gm47012, Gm36971, Prkd1, ENSMUSG00000112746, Gm47431, ENSMUSG00000064489, ENSMUSG00000064663, Sptssa, Eapp, ENSMUSG00000096349, ENSMUSG00000096214, ENSMUSG00000112348, Insm2, Brms1l, Gm38103, Nkx2-9,
Sec23a, Gm22973, ENSMUSG00000099250, ENSMUSG00000105145, ENSMUSG00000105398, Sos2, Actr10, ENSMUSG00000084463, Daam1, Rtn1, Gm26709, Trmt5, Slc38a6, Gm33929, Gm8075, Rab15, ENSMUSG00000088822, Atp6v1d, Eif2s1, Pigh, Rad51b, 9430078K24Rik, Gm47752, ENSMUSG00000112545, ENSMUSG00000112701,
Erh, Slc39a9, Gm26796, Susd6, Gm47941, Ttc9, Map3k9, ENSMUSG00000113303, Gm47681, Numb, Acot1, ENSMUSG00000113776, Entpd5, Rnf113a2, Vrtn, Fos, Ttll5, Erg28, Vash1, Tmem63c, Ism2, Sptlc2, ENSMUSG00000113089, Gm48553, Gm47688,
Tshr, Sel1l, Flrt2, Spata7, Ptpn21, Gm48062, Efcab11, Tdp1, Kcnk13, Nrde2, ENSMUSG00000113817, Gm18848, Fbln5, Trip11, ENSMUSG00000093579, Gm25203, Rin3, Itpk1, Btbd7, Prima1, Syne3, ENSMUSG00000113535, Vrk1, 1700121N20Rik, Bcl11b,
Eml1, ENSMUSG00000112971, Wars1, Wdr25, Gm24564, Gm37899, Gm9661, Dio3, Mir1247, Dio3os, Rcor1, Lbhd2, Coa8, Bag5, Zbtb42, Clba1, Cdca4, Brf1, Crip2, Ighd1-1, ENSMUSG00000094164, Dync2i1, Esyt2, Gm48079, Tasor2,
Zmynd11, Ero1b, ENSMUSG00000113493, Ggps1, Arid4b, Hecw1, Gm30893, ENSMUSG00000114057, Gm48624, Gm48754, Vps41, Zkscan4, ENSMUSG00000082396, H4c12, Zfp184, Gm11280, H4c9, H2bc11, H2ac11, ENSMUSG00000105433, Gm23774, H4c6, H3c6, H4c4, H2ac6,
H3c3, H2bc3, H2ac5-ps, H4c1, H1f1, ENSMUSG00000085603, Acot13, Tdp2, Mrs2, A330102I10Rik, Uqcrfs1, ENSMUSG00000081905, Gm48883, Tubb2a, Tubb2b, Gm15908, Fam50b, Eci2, 1700011B04Rik, Gm48703, Fars2, Lyrm4, ENSMUSG00000100760, ENSMUSG00000114828, Riok1,
Cage1, Gm47509, Gm47530, Slc35b3, ENSMUSG00000096932, Gm9979, Gcnt2, Tmem14c, ENSMUSG00000100071, Phactr1, Tbc1d7, Rnf182, Gm23117, Jarid2, Stmnd1, Dek, Gm36346, ENSMUSG00000095214, Rpl17-ps6, Spin1, ENSMUSG00000113737, 9530014B07Rik, E130119H09Rik, Gm48623, Thoc3,
Arl10, Higd2a, Nop16, Rnf44, Grk6, Fam193b, Tmed9, Neurog1, Gm40968, ENSMUSG00000021557, ENSMUSG00000114526, Golm1, A530065N20Rik, Gas1, Gm48488, Gm35333, Dapk1, Gm53045, Gm47123, Gm49230, Zfp369, Zfp640, Zfp455, Zfp87, Gm26965,
Zfp738, Zfp493, BC048507, Gm17108, Ice1, Adamts16, Irx2, ENSMUSG00000093587, D730050B12Rik, Cast, ENSMUSG00000074800, Mir682, Gm48302, ENSMUSG00000114639, ENSMUSG00000089827, 9330111N05Rik, Gm4211, LOC118568041, Cox7c, ENSMUSG00000089972, Fam151b, Mtx3, Cmya5, Tent2, Homer1,
Lhfpl2, Aggf1, Gm48730, Hmgcr, ENSMUSG00000097932, ENSMUSG00000114689, Fcho2, Tnpo1, Gm35215, ENSMUSG00000097828, Gm26559, Bdp1, Rad17, ENSMUSG00000052293, ENSMUSG00000078941, Ccnb1, Gm47849, ENSMUSG00000093334, Zswim6, Smim15, Pde4d, Il6st, Snx18, Ndufs4, Itga1,
Gm49395, Gm17509, Nnt, ENSMUSG00000116207, Tmem267, 3110070M22Rik, Nim1k, ENSMUSG00000079379, Rpp14, Pxk, Fam107a, Mnd1-ps, Fhitos, Gm48239, Il3ra, ENSMUSG00000114789, Rarb, Gm48162, Ube2e1, Nudt13, Vcl, Ap3m1, Adk, Kat6b, Gm23502,
Comtd1, A430057M04Rik, Zfp503, Gm47601, Dlg5, Gm26660, Anxa11, Dennd6a, Appl1, Tasor, Ccdc66, Gm35217, Gm48005, Actr8, Rft1, Pbrm1, Gnl3, Nisch, Ankrd28, ENSMUSG00000115813, ENSMUSG00000097794, Slc18a3, Ercc6, Mapk8, Anxa8,
Bmpr1a, Gm17110, Tspan14, Sftpd, Ptger2, Gm49364, Gm15765, ENSMUSG00000115702, Ddhd1, Mir5131, Gmfb, Dlgap5, Gm48975, Ktn1, Naa30, Slc35f4, Armh4, Parp2, Rpph1, Osgep, Apex1, Pip4p1, Pnp2, Rnase4, Ang,
ENSMUSG00000114985, Slc39a2, Gm49076, Arhgef40, Zfp219, Tmem253, Chd8, Gm43766, Gm43512, Trdd1, Traj42, Traj41, Abhd4, Oxa1l, 4931414P19Rik, Psmb5, Cdh24, Gm17606, Acin1, Bcl2l2, Gm20521, Efs, Ngdn, Rnf31, Psme2,
Mdp1, Nfatc4, Cpap, Mphosph8, Btf3-ps18, Cdadc1, Gm47694, Mipep, Mipepos, Tnfrsf19, Sacs, Trim13, Rnaseh2b, Pinx1, Sox7, Mir3078, ENSMUSG00000114658, Fzd3, Zfp395, Esco2, Clu, Dpysl2, Gm5464, Ebf2, ENSMUSG00000093744,
ENSMUSG00000114621, R3hcc1, Chmp7, Ccar2, Bmp1, Lgi3, Itm2b, Lcp1, Snora31, Gpalpp1, Nufip1, 1700108F19Rik, Kbtbd7, Kbtbd6, Tdrd3, Gm49218, Klf12, Gm41231, Commd6, Fbxl3, Mycbp2, 1700087I21Rik, Rbm26, Spry2, Slitrk5,
1700044C05Rik, Rap2a, Ipo5, Farp1, ENSMUSG00000075465, Gm9399, Pcca, AA536875, C9, Rictor, Nup155, Gm8174, Gm49106, Gm49107, ENSMUSG00000107344, Gm49162, ENSMUSG00000115840, Gm5468, Gm48996, ENSMUSG00000115138, ENSMUSG00000115012, Ankrd33b, Cmbl, Rpl30, ENSMUSG00000115685,
Erich5, Vps13b, Gm34150, Zfp706, Klf10, Gm49097, Rims2, Dpys, Gm33301, Eif3e, Eny2, Nudcd1, Ebag9, Utp23, Aard, Derl1, Tbc1d31, 9130401M01Rik, Atad2, Ntaq1, Anxa13, Tmem65, Tyw2, Rnf139, Gm49356,
Trib1, Gm49241, Ccn4, ENSMUSG00000116289, Peg13, Ptk2, Gm49066, Dennd3, ENSMUSG00000099958, Ptp4a3, 4933427E11Rik, Jrk, Ly6e, Zfp41, ENSMUSG00000099034, Rhpn1, Mafa, Zc3h3, Mroh6, Pycr3, Zfp623, Puf60, Eppk1, Smpd5, Vps28
